Ulcerative Colitis
Homo sapiens, Enrichr library DisGeNET

Set type: genes associated with a disease
Resource: https://www.disgenet.org

Genes (914):
SGSM3, LINC00598, SLC11A2, TLR7, HSPA1B, CCL5, SYT1, IGF2-AS, CD160, BRWD1, CD19, SLC3A2, ST14, MMP3, MDM2, TGM2, CCL8, SLC6A4, H1-0, UBE2L3, FOXP3, TIGAR, TLR6, CCNY, IL9,
CREM, SELL, IL6, AHSA1, CXCR6, IFNG, CD74, MIP, BEST2, PLA2G2A, GSTK1, GSTT1, IL23R, GDE1, IL23A, GAS7, RORC, SERPINH1, MIR150, SETD1A, BMS1, HMGB1, FNDC3A, MUC2, MYRF,
IRAK1, CHGA, ZNF300, IGAN1, CYP3A5, CMM, LCT, DENND1B, CXCL1, LILRB4, ECM1, IL17F, MIR143, LPL, NR3C1, STAT1, DUSP16, FZD4, HTR7, HPGDS, RRM2B, NAMPT, KCNA3, WG, CFB,
ERN1, ABCG2, CYP3A4, SDC1, SCYL1, LGALS9, LGALS4, GZMB, TLR5, MT-CO2, MPO, MYO9B, IGHA1, LURAP1L, BSN, S100A12, MPIG6B, NR1I2, MMP2, CD40LG, TREM1, IRAK2, APBA1, TXNIP, NELL1,
TYK2, PRRC2A, NT5E, SST, CCR7, CDH3, RABGEF1, IL1R2, VCAN, TNFRSF1A, SEC14L2, MR1, LPAR6, IL17C, TCN2, GNAO1, CLU, ACSL1, PTPN2, XRCC1, DEFB104B, PARD3, PTGER4, IBD22, TERF2IP,
LURAP1L-AS1, IL10RA, GH1, ALDOB, BMP7, MPZ, CCL4L2, TP53, PITX1-AS1, FIBP, VEGFA, MIF, ASAP2, AMZ1, CBR1, CRHR2, FGF2, KEAP1, CAVIN3, ACKR1, FCGR3A, RNF186, LINC00484, IGF2, IL21-AS1,
PROSER1, SOD2, CEACAM5, CHEK1, LINC01475, EBI3, CLEC16A, GHRL, CCND1, ZFP90, LDAH, KNG1, IL27, HSPA1L, HSPA2, RNU1-4, SMO, KRAS, TLR2, MAML2, CASP3, PPARG, ARSA, NR0B2, THADA,
HDAC7, SFTPD, MIR155, CBFA2T3, CLEC7A, RNF128, PAK1, LAMB1, FASN, FOS, EGLN3, IL4R, CRH, OR10A4, SERPINA1, SLC10A2, IL16, ANKRD55, TSLP, CCHCR1, IL37, BPI, APC, RNU1-1, RTEL1-TNFRSF6B,
GSTP1, CCL21, PER3, MSH2, LOC102723407, ANTXR2, BCL2, MT-CO1, HPGD, AHR, NR4A1, ARHGEF6, PNKD, NOD2, NLRP3, YDJC, ABCC4, CXCL16, CAMK2A, P2RY14, PADI4, LYN, MSH5, LINC02888, TNFSF13B,
VIPR1, SERPINF1, PPARA, DEFB1, MEFV, CBLL2, NFATC1, NFIL3, SFMBT1, RBM45, HSPA4, CCR3, SAT1, PLCL1, P2RY13, BTNL2, TET2, NR1D2, SMOX, CCL3, PTPRS, TNFRSF6B, LRP5, IL1B, DDX39A,
PTPN22, LCN2, IAPP, FZD1, HLA-DQB2, RIGI, FAS, CD80, SLC44A4, MIB1, STAT5A, NFATC2, CIT, HNF4G, POP5, F11R, MYOD1, TNF, CDK2AP2, SPHK1, SLC9A8, CCL2, FUT2, SFRP2, ASMT,
CCN2, IDUA, CDKAL1, ARPC2, SOCS3, MIR499A, PLA2G6, VCAM1, PTGS1, MSH5-SAPCD1, LTF, PRKCB, FGF7, MUL1, MAP3K8, SPP1, PROCR, MAF, SKAP2, BIRC3, TOM1, CDH11, NCKIPSD, ADORA3, SLC22A4,
RUNX3, PRKCQ, LRG1, PTPN11, DUSP1, GPR12, GZMA, DCC, CXCL5, BLTP1, CXCL6, IL18R1, IL17RD, GSTM1, ISG20, CHI3L1, CCNDBP1, NR1H2, MIR196B, NQO1, SLURP1, IGHV3OR16-7, IDH1, HES1, MAGEC2,
DPH5, ABCB6, SLC68A1, SF3B6, BAHD1, SLPI, UQCR10, ACAD8, BACH2, STAT3, DNAH8, CLDN4, APOE, ITPA, MIR21, SLC6A14, MGAT5, CCR5, FLT1, DEFB104A, IL10RB, IFIH1, ST2, ZNF831, RAC1,
TLR3, SLC9A1, NOS3, AOC1, TWIST1, PRDM1, IL15, NAAA, CCL20, MXI1, RIC8B, CCN4, PGA5, IL21, HNF4A, FKBP5, NTN1, IL1A, CRYZ, WNT11, OTUD3, LINC01250, TAC1, ITGAX, HRAS,
LINC00994, CD86, CALCA, PLB1, BW35, CHP1, WNK1, IL17B, NR0B1, IL3, F2, IGHD3-10, NFKB1, IL7, ERAP2, REL, SCNN1G, CRHR1, BAX, IL20, RPP14, TEX41, DBNL, PECAM1, CELSR3,
C17orf67, HIPK1, VNN1, TCF7L2, GP2, BIN1, APOH, CD24, CCL11, DAP, SUB1, LEP, STAT4, NPL, SCNN1B, MAP2K2, CD40, SP140, LRRK2, HSF2, RTF1, NCAPD3, B2M, NFE2L2, ADGRL2,
HLA-DRA, CCL26, MUC3A, SLC12A9, ACTA1, IBD6, EED, GHSR, FCGR2A, OSMR, CA1, AMACR, ZNF365, IL26, IFNA13, CYP2B6, REG1A, HLA-DRB3, MYDGF, SLC11A1, IL17A, NXF1, CDKN1A, MASP2, ENO1,
ACE, IBD2, SLC9A3, IBD3, IL1RN, CLDN7, HIC1, MTR, CXCR3, GALM, CARD8, MIR122, TBC1D24, ITGAE, MST1, PLAAT4, TBPL1, PMP22, F5, RGS14, TGFB2, SERPINE1, NR1H4, GLB1, CUZD1,
NOX1, MMP1, DEFA5, SMAD3, TPMT, LGALS3, MAPK14, IL4, TNFSF15, LYZ, ABCB1, MTHFR, GPR65, GPR55, FZD5, NKX2-3, GORASP1, TNFRSF17, SOX2, REEP6, ALPI, NDFIP1, INTS11, TPM3, KDR,
ADAD1, YWHAZ, MBL2, RNF19A, ELF3, PGD, MIR214, TOLLIP, DMBT1, ORMDL3, LAMTOR2, LTA, DEFB4B, S100A8, FOXO3, MAP2K7, MAGT1, ADRA2A, NOTCH1, LOC390714, TSPAN14, DHX16, CDKN2B-AS1, UBE4A, GNA12,
LOC107984148, ZPBP2, LACC1, JAZF1, INSR, ARHGDIA, NTF3, LEPR, SLC23A1, GSDMB, DEFB103A, LAIR1, CFTR, SMAD5, HSD11B2, IRF4, MMP7, UBASH3A, CD44, CEP43, ACP1, MIR141, USP12, IFNA1, FHL2,
SOCS1, MST1R, TBC1D9, TNFRSF11A, CRP, CXCR2, MICB, FCGR3B, S100B, HPP1, VDR, CD55, FAAH, USO1, TFF2, REG4, PAEP, ESR1, MET, MICA, MAPK1, SEMA6D, FPR2, CFLAR, HERC2,
CDKN2A, EGR1, ERAP1, DEFA6, CDH1, IL19, SLCO6A1, ATOH1, MIR192, TLR1, NR5A2, HNMT, TRAF3IP2-AS1, TNFRSF14, NOS2, ZGPAT, AQP8, NFKBIA, TRPV1, ITGB1, LITAF, PDGFRB, MYD88, MGMT, KRT7,
MUC13, LOC105379528, IKZF1, PARK7, CRB1, XRCC6P5, CCL25, MIR195, MAGI2, MAST3, DEFB4A, PRKN, NOD1, KRT20, CXCL10, MIR196A2, CORIN, TNFAIP3, HGF, GBA1LP, PTGS2, SLC52A1, HTR3A, RPLP2, HLA-DRB1,
IL17REL, RAD51, IL15RA, CD163, FZD3, LINC02213, NAT1, UBAC2, CXCL8, ZMIZ1, IL33, RAG2, TACR2, TUFM, RARRES2, AIMP2, PROM1, CSF2RA, PAX5, LYRM4, SLC5A8, MIR629, FCAR, SBNO2, TRAF3IP2,
HSP90AA1, CDH13, DUSP29, CLDN1, S100A1, HHIP, HDAC11, TPD52L1, CMC1, HSPA1A, BANK1, CLCN2, P4HB, CD226, E2F4, KSR1, EPHB2, CCR6, MIR145, PPP2R3C, PSMG1, IL18RAP, RPS6KB1, POLDIP2, ISYNA1,
ANXA1, MADCAM1, CALHM6, SAFB, MEP1A, CLDN2, STAT6, MEPE, EYA4, HMOX1, B3GAT1, BUB1B, IL34, CARD9, SH2B3, HLA-A, CXCR1, CD14, CASP1, TACR1, STUB1, CTNNB1, CARINH, PDCD1, ETS1,
ARRB2, IGHD3-9, ADCY3, GCKR, FNBP1, IL7R, PLAU, SLC22A23, IRF5, IRF1, UGT1A1, PDZK1IP1, MIR193A, TGFB3, KCNN1, TLR4, EGF, FABP2, CXCL13, CYP27B1, HAVCR2, CD33, HLA-B, MIR200C, NEDD9,
IL33R, MSI1, GPR18, TNFRSF1B, MIR4728, JAK2, GLI1, NFKBIL1, IFNGR2, KAT2A, IL5, CLDN18, RELA, PLA2G7, PUS10, LRP6, CD47, GPBAR1, CYP26B1, NPEPPS, CTNNBL1, ACACA, FHIT, CXCR4, CX3CL1,
IL10, HLA-G, TCF4, SLC26A3, S100A9, DUOXA2, NFKB2, GAL3ST2, CTLA4, AFTPH, TFF3, TERF2, PI3, ATXN2L, CCL24, SAA1, ICAM2, DNM2, PRTN3, TUSC3, IGHV3-69-1, CD34, BRAF, CD6, MUC20,
BRINP3, SFRP1, TRAIP, IGHG3, TIMP1, CA2, CD68, DLG5, ITGAM, IGLL2P, CD28, DUOX2, IRAK3, ALB, LINC00824, DEFB103B, CCL4, LGALS14, CDR3, TERT, UGT1A7, KIF21B, TGFA, ACAT2, POP7,
USP14, ATG16L1, RAP1A, MUC4, TFF1, PKIG, ACTA2, PTGDS, ATN1, REL-DT, NXPE1, CX3CR1, APEX1, VIP, MLN, SIRAL2, MIR126, RASSF1, NPSR1, KLK1, NGF, DNMT3A, CRK, EGFR, IL13,
TGFBR2, IDO1, COMMD1, GRAP2, IL12B, CCL4L1, TMBIM1, IL18, PLA2G1B, PANX2, TNFRSF9, MLH1, ENG, FUT3, MIR31, H2AX, SUOX, XBP1, MUC12, ADCY7, PLCG2, APEH, IL2, IBD24, ICAM1,
CEACAM6, PLK2, PON1, APOA4, DSG2, LSP1, F2RL1, PSD, BCL3, CHST2, ITGAL, ICOSLG, TG, IL6R, LOC105369230, SPMIP7, MAD2L1, CCR9, STX2, ARHGEF28, FERMT1, MMP9, AKR1B10, IL24, LINC02210-CRHR1,
XRCC3, IL1R1, PTPRC, CD209, SLC15A1, TRBV20OR9-2, SLC22A5, NAT2, PANX1, CRNKL1, BIRC2, LAMC2, HSP90B1, INS-IGF2, IRGM, GPR35, IL17D, TGFB1, FLJ31356, AICDA, SLC16A1, MKNK2, CDX2, CAT, RIPK2,
TLR9, CXCL12, ODC1, IL2RA, CNR1, IL11, MIR146A, KRT8, HLA-DQB1, IBD5, MIR26B, IL22, PROK2, FLNB
